# duodenum

Organism: Sus scrofa
Source: TISSUES (Jensen lab), knowledge channel; confidence from 1 to 5
Aspect: BrendaTissueOBO

The first part of the small intestine extending from the pylorus to the jejunum.

Genes annotated directly (3):
- SPAI-2 (sodium/potassium ATPase inhibitor SPAI-2): confidence 4, UniProtKB-RC
- SORBS2 (sorbin and SH3 domain containing 2): confidence 4, UniProtKB-RC
- VIP (vasoactive intestinal peptide): confidence 4, UniProtKB-RC

Further genes annotated to more specific terms (1):
- TMPRSS15 (transmembrane serine protease 15)

Identifier: BTO:0000365
Parent terms: part of small intestine
Child terms with annotated genes: duodenal mucosa (1)
